Uba2
Mus musculus, miEAA, miRTarBase mature

microRNAs (2):
- mmu-miR-149-5p
- mmu-miR-181a-5p
